Organism: Homo sapiens
Source: Harmonizome dataset HuGE Navigator Gene-Phenotype Associations
Set type: phenotype
Association: gene-phenotype associations by automated GWAS curation
Measurement: genetic association by text-mining

Genes (51):
- ABCB1 (ATP binding cassette subfamily B member 1)
- ABO (ABO, alpha 1-3-N-acetylgalactosaminyltransferase and alpha 1-3-galactosyltransferase)
- ACE (angiotensin I converting enzyme)
- CCL2 (C-C motif chemokine ligand 2)
- CMA1 (chymase 1)
- CXCL8 (C-X-C motif chemokine ligand 8)
- CYP2C19 (cytochrome P450 family 2 subfamily C member 19)
- CYP2C9 (cytochrome P450 family 2 subfamily C member 9)
- GSTM1 (glutathione S-transferase mu 1)
- GSTP1 (glutathione S-transferase pi 1)
- GSTT1 (glutathione S-transferase theta 1)
- HLA-A (major histocompatibility complex, class I, A)
- HLA-B (major histocompatibility complex, class I, B)
- HLA-DQA1 (major histocompatibility complex, class II, DQ alpha 1)
- HLA-DQB1 (major histocompatibility complex, class II, DQ beta 1)
- HLA-DRB1 (major histocompatibility complex, class II, DR beta 1)
- HNMT (histamine N-methyltransferase)
- HSPA1A (heat shock protein family A (Hsp70) member 1A)
- HSPA1B (heat shock protein family A (Hsp70) member 1B)
- HSPA1L (heat shock protein family A (Hsp70) member 1 like)
- IL10 (interleukin 10)
- IL17A (interleukin 17A)
- IL17F (interleukin 17F)
- IL18 (interleukin 18)
- IL1B (interleukin 1 beta)
- IL1RN (interleukin 1 receptor antagonist)
- IL2 (interleukin 2)
- IL6 (interleukin 6)
- LTA (lymphotoxin alpha)
- MBL2 (mannose binding lectin 2)
- MIF (macrophage migration inhibitory factor)
- MMP3 (matrix metallopeptidase 3)
- MMP7 (matrix metallopeptidase 7)
- MMP9 (matrix metallopeptidase 9)
- MPO (myeloperoxidase)
- NOD1 (nucleotide binding oligomerization domain containing 1)
- NOS3 (nitric oxide synthase 3)
- PLAT (plasminogen activator, tissue type)
- PSCA (prostate stem cell antigen)
- PTGS1 (prostaglandin-endoperoxide synthase 1)
- SERPINE1 (serpin family E member 1)
- TGFB1 (transforming growth factor beta 1)
- TIMP1 (TIMP metallopeptidase inhibitor 1)
- TIMP2 (TIMP metallopeptidase inhibitor 2)
- TLR2 (toll like receptor 2)
- TLR4 (toll like receptor 4)
- TLR5 (toll like receptor 5)
- TNF (tumor necrosis factor)
- TP53 (tumor protein p53)
- VEGFA (vascular endothelial growth factor A)
- XRCC1 (X-ray repair cross complementing 1)

Gene list: Duodenal Ulcer
Adding UMLS CUI for Curling Ulcer C0013295. (Human Disease Ontology, DOID_1724)
